primordial germ cell of hindgut
Mus musculus, Alliance of Genome Resources curated wild-type expression

Identifier: EMAPA:16254
Parent terms: is a primordial germ cell; part of hindgut; part of primitive hindgut
Aspect: anatomical structure

Genes expressed here (8):
- Dppa3 (developmental pluripotency-associated 3): (TS15, immunohistochemistry) PMID:23595900; (TS15, RNA in situ) PMID:30275529; 3 more
- Hsp90aa1 (heat shock protein 90, alpha (cytosolic), class A member 1): (TS13, immunohistochemistry) PMID:12136260
- Ifitm1 (interferon induced transmembrane protein 1): (TS15, RNA in situ) PMID:14516695
- Ifitm3 (interferon induced transmembrane protein 3): (TS15, RNA in situ) PMID:14516695; (TS14, RNA in situ) PMID:14516695; 1 more
- Kit (Kit proto-oncogene receptor tyrosine kinase): (TS13, RNA in situ) PMID:1713863; (TS15, RNA in situ) PMID:1713863; 1 more
- Pecam1 (platelet/endothelial cell adhesion molecule 1): (TS15, immunohistochemistry) PMID:12736726
- Pou5f1 (POU domain, class 5, transcription factor 1): (TS17, RNA in situ) PMID:1972777; (TS18, immunohistochemistry) PMID:20969841; 5 more
- Trp63 (transformation related protein 63): (TS17, immunohistochemistry) PMID:15922574
